tolmetin
Homo sapiens, DSigDB

Evidence: approved drug, PubChem bioassay activity

Targets (3):
- AKR1B1 (aldo-keto reductase family 1 member B): IC50 2.39 uM
- CXCL8 (C-X-C motif chemokine ligand 8): IC50 0.09 uM
- PTGS1 (prostaglandin-endoperoxide synthase 1): IC50 0.041 uM
